positive regulation of cell adhesion (GO:0045785)
Drosophila melanogaster, FlyEnrichr library GO Biological Process GeneRIF

Set type: genes linked to the term through PubMed papers that mention both

Genes (12):
- Abl (Abl tyrosine kinase)
- mirr (mirror)
- tkv (thickveins)
- Rab11 (Rab11)
- ash2 (absent, small, or homeotic discs 2)
- ttk (tramtrack)
- crb (crumbs)
- shi (shibire)
- Pax (Paxillin)
- dsh (dishevelled)
- fz (frizzled)
- Nlg4 (Neuroligin 4)
